trisaccharide binding
Escherichia coli K-12, Gene Ontology annotations

Binding to a trisaccharide. Trisaccharides are sugars composed of three monosaccharide units.

Identifier: GO:0048031
Parent terms: is a oligosaccharide binding
Aspect: molecular function
Evidence codes: IMP mutant phenotype

Genes annotated directly (1):
- malT (DNA-binding transcriptional activator MalT): enables, IMP PMID:20545845
